Organism: Homo sapiens
Source: Enrichr library Orphanet Augmented 2021
Set type: genes associated with a disease
Resource: http://www.orphadata.org/

Genes (101):
- HADH (hydroxyacyl-CoA dehydrogenase)
- CFL2 (cofilin 2)
- PCYOX1 (prenylcysteine oxidase 1)
- TM4SF1 (transmembrane 4 L six family member 1)
- AMOTL2 (angiomotin like 2)
- SYDE1 (synapse defective Rho GTPase activating protein 1)
- PRDX3 (peroxiredoxin 3)
- HEG1 (heart development protein with EGF like domains 1)
- ACOT1 (acyl-CoA thioesterase 1)
- PLS3 (plastin 3)
- EGFR (epidermal growth factor receptor)
- ALDH9A1 (aldehyde dehydrogenase 9 family member A1)
- HIBADH (3-hydroxyisobutyrate dehydrogenase)
- SGCB (sarcoglycan beta)
- GPX1 (glutathione peroxidase 1)
- AOX1 (aldehyde oxidase 1)
- PGM1 (phosphoglucomutase 1)
- TSPAN9 (tetraspanin 9)
- YAP1 (Yes1 associated transcriptional regulator)
- PAM (peptidylglycine alpha-amidating monooxygenase)
- SPSB1 (splA/ryanodine receptor domain and SOCS box containing 1)
- SEC23A (SEC23 homolog A, COPII component)
- PHLDB2 (pleckstrin homology like domain family B member 2)
- RETSAT (retinol saturase)
- ALDH3A2 (aldehyde dehydrogenase 3 family member A2)
- H1-0 (H1.0 linker histone)
- PAPSS2 (3'-phosphoadenosine 5'-phosphosulfate synthase 2)
- SGCE (sarcoglycan epsilon)
- SUGCT (succinyl-CoA:glutarate-CoA transferase)
- ECHS1 (enoyl-CoA hydratase, short chain 1)
- LAMC1 (laminin subunit gamma 1)
- CAP2 (cyclase associated actin cytoskeleton regulatory protein 2)
- PALM2AKAP2 (PALM2 and AKAP2 fusion)
- HADHB (hydroxyacyl-CoA dehydrogenase trifunctional multienzyme complex subunit beta)
- CNN3 (calponin 3)
- CKAP4 (cytoskeleton associated protein 4)
- COPS7A (COP9 signalosome subunit 7A)
- PEX19 (peroxisomal biogenesis factor 19)
- WFS1 (wolframin ER transmembrane glycoprotein)
- GBE1 (1,4-alpha-glucan branching enzyme 1)
- COPZ2 (coat protein complex I subunit zeta 2)
- LGALS3BP (galectin 3 binding protein)
- IGFBP3 (insulin like growth factor binding protein 3)
- COL4A1 (collagen type IV alpha 1 chain)
- COQ9 (coenzyme Q9)
- ARMH3 (armadillo like helical domain containing 3)
- CRAT (carnitine O-acetyltransferase)
- POLDIP2 (DNA polymerase delta interacting protein 2)
- PDHB (pyruvate dehydrogenase E1 subunit beta)
- CALD1 (caldesmon 1)
- WWTR1 (WW domain containing transcription regulator 1)
- HSDL2 (hydroxysteroid dehydrogenase like 2)
- RNF128 (ring finger protein 128)
- KIRREL1 (kirre like nephrin family adhesion molecule 1)
- SNX7 (sorting nexin 7)
- CAMK2D (calcium/calmodulin dependent protein kinase II delta)
- NLRX1 (NLR family member X1)
- PLPP1 (phospholipid phosphatase 1)
- CYP39A1 (cytochrome P450 family 39 subfamily A member 1)
- STBD1 (starch binding domain 1)
- AFAP1L1 (actin filament associated protein 1 like 1)
- MDH1 (malate dehydrogenase 1)
- EPDR1 (ependymin related 1)
- SH3D19 (SH3 domain containing 19)
- CAVIN3 (caveolae associated protein 3)
- PXDC1 (PX domain containing 1)
- EVA1A (eva-1 homolog A, regulator of programmed cell death)
- UGP2 (UDP-glucose pyrophosphorylase 2)
- PALLD (palladin, cytoskeletal associated protein)
- MYO1B (myosin IB)
- RCN1 (reticulocalbin 1)
- SLC1A1 (solute carrier family 1 member 1)
- KIAA1217 (KIAA1217)
- RRAGA (Ras related GTP binding A)
- DAG1 (dystroglycan 1)
- IGFBP6 (insulin like growth factor binding protein 6)
- FSTL1 (follistatin like 1)
- ITGA6 (integrin subunit alpha 6)
- CAV1 (caveolin 1)
- PTPRM (protein tyrosine phosphatase receptor type M)
- SEPTIN10 (septin 10)
- UQCRC1 (ubiquinol-cytochrome c reductase core protein 1)
- PDK2 (pyruvate dehydrogenase kinase 2)
- LDHA (lactate dehydrogenase A)
- DDAH1 (dimethylarginine dimethylaminohydrolase 1)
- RGMB (repulsive guidance molecule BMP co-receptor b)
- SLC22A3 (solute carrier family 22 member 3)
- HRCT1 (histidine rich carboxyl terminus 1)
- ANG (angiogenin)
- JPH2 (junctophilin 2)
- NTN4 (netrin 4)
- SRPX (sushi repeat containing protein X-linked)
- C1R (complement C1r)
- ACOX2 (acyl-CoA oxidase 2)
- DERA (deoxyribose-phosphate aldolase)
- HTRA1 (HtrA serine peptidase 1)
- ACOT2 (acyl-CoA thioesterase 2)
- PHYH (phytanoyl-CoA 2-hydroxylase)
- GSTT2B (glutathione S-transferase theta 2B)
- SUCLG2 (succinate-CoA ligase GDP-forming subunit beta)
- MTARC2 (mitochondrial amidoxime reducing component 2)

Gene list: PGM1-CDG ORPHA:319646
